Organism: Caenorhabditis elegans
Source: WormBase phenotype annotations

Genes whose perturbation gives this phenotype (6):
- ddb-1 (DNA damage-binding protein 1): (RNAi) WBPaper00028868
- egl-18 (Putative transcription factor egl-18): (RNAi) WBPaper00004833
- emb-15: (allele) WB:WBVar00145357
- emb-24: (allele) WB:WBVar00145376
- emb-9 (Collagen alpha-1(IV) chain): (allele) WB:WBVar00087775
- rhr-1 (Ammonium transporter AmtB-like domain-containing protein): (RNAi) WBPaper00027209

Phenotype: pretzel arrest
Cessation of development during the final two stages in embryogenesis, 'early pretzel' stage and 'late pretzel' stage, just prior to hatching. The animal now is folded into four lengths within the eggshell and resembles a pretzel. By early pretzel stage, the head begins to move independently from the body (Wormatlas).
Identifier: WBPhenotype:0000369
Parent terms: is a late embryonic arrest
